WASHC2C (Homo sapiens): relations recorded in curated interaction databases

WASHC2C interacts with ACTB (BioGRID) [PMID 34079125]; ACTR3 (BioGRID) [PMID 34079125]; AMOT (BioGRID) [PMID 34079125]; ANKRD27 (IntAct) [PMID 20923837]; ATXN1 (IntAct/BioGRID) [PMID 16713569]; C9orf78 (BioGRID) [PMID 35241646]; CAPZA1 (BioGRID) [PMID 22070227, 33961781, 35831314]; CAPZA2 (IntAct/BioGRID) [PMID 26186194, 28514442, 33961781]; CAPZB (BioGRID) [PMID 22070227, 33961781, 35271311, 35831314]; CCDC22 (BioGRID) [PMID 22070227]; CCDC93 (BioGRID) [PMID 22070227]; CEP128 (IntAct/BioGRID) [PMID 26638075]; CEP135 (BioGRID) [PMID 34079125]; CLTA (BioGRID) [PMID 34079125]; COMMD1 (BioGRID) [PMID 35831314]; COMMD2 (BioGRID) [PMID 35831314]; COMMD8 (BioGRID) [PMID 35831314]; DCTN2 (BioGRID) [PMID 34079125]; DYRK2 (IntAct) [PMID 32707033]; FAS (BioGRID) [PMID 34917906]; FKBP15 (IntAct/BioGRID) [PMID 20923837, 22070227, 24819384]; GOLGA1 (BioGRID) [PMID 34079125]; HDAC4 (IntAct) [PMID 31040226]; HOOK2 (IntAct) [PMID 34882091]; HOOK3 (BioGRID) [PMID 28718761].
WASHC2C interacts with HORMAD2 (BioGRID) [PMID 33961781]; IFITM1 (BioGRID) [PMID 34709727]; IFITM3 (BioGRID) [PMID 34709727]; ING1 (BioGRID) [PMID 33961781]; LAMP2 (BioGRID) [PMID 34079125]; LAMP3 (BioGRID) [PMID 34079125]; LAMTOR1 (BioGRID) [PMID 34079125]; MEN1 (BioGRID) [PMID 35850772]; NAA40 (BioGRID) [PMID 33916271]; NAP1L1 (BioGRID) [PMID 35831314]; NOPCHAP1 (BioGRID) [PMID 35831314]; PML (BioGRID) [PMID 34795231]; RAB4A (BioGRID) [PMID 34079125]; RAB5A (BioGRID) [PMID 34079125]; RAB7A (BioGRID) [PMID 34432599]; RAB9A (BioGRID) [PMID 34079125]; RICTOR (BioGRID) [PMID 35973513]; RPS6KA2 (BioGRID) [PMID 31678930]; SASS6 (BioGRID) [PMID 34079125]; SNX27 (BioGRID) [PMID 34315543, 35831314]; STIL (BioGRID) [PMID 34079125]; STK38L (IntAct) [PMID 30108113]; STX6 (BioGRID) [PMID 34079125]; SUMO2 (BioGRID) [PMID 32786267]; TGOLN2 (IntAct/BioGRID) [PMID 29568061].
WASHC2C interacts with TRIM67 (BioGRID) [PMID 36215168]; TWF1 (IntAct) [PMID 20360068]; VASP (BioGRID) [PMID 34079125]; VIM (BioGRID) [PMID 34079125]; VIRMA (BioGRID) [PMID 29507755]; VPS26A (IntAct/BioGRID) [PMID 24819384, 26496610]; VPS29 (IntAct/BioGRID) [PMID 24819384, 24980502, 35271311]; VPS33A (BioGRID) [PMID 29778605]; VPS35 (IntAct/BioGRID) [PMID 20923837, 24819384, 24980502, 35271311]; VPS35L (BioGRID) [PMID 35831314]; WASH3P (BioGRID) [PMID 33961781]; WASHC1 (BioGRID) [PMID 22939629]; WASHC2A (BioGRID) [PMID 33961781]; WASHC3 (IntAct/BioGRID) [PMID 22939629, 28514442, 33961781, 35831314]; WASHC4 (BioGRID) [PMID 20923837, 22939629, 35831314]; WASHC5 (IntAct/BioGRID) [PMID 20923837, 28514442, 35831314].
WASHC2C is in a complex with CAPZA1 (CORUM) [PMID 20498093]; CAPZB (CORUM) [PMID 20498093]; CCDC22 (CORUM) [PMID 25355947]; CCDC93 (CORUM) [PMID 25355947]; COMMD1 (CORUM) [PMID 25355947]; COMMD10 (CORUM) [PMID 25355947]; COMMD2 (CORUM) [PMID 25355947]; COMMD3 (CORUM) [PMID 25355947]; COMMD4 (CORUM) [PMID 25355947]; COMMD5 (CORUM) [PMID 25355947]; COMMD6 (CORUM) [PMID 25355947]; COMMD7 (CORUM) [PMID 25355947]; COMMD8 (CORUM) [PMID 25355947]; COMMD9 (CORUM) [PMID 25355947]; VPS35L (CORUM) [PMID 25355947]; WASH2P (IntAct) [PMID 14681455, 18159949, 23721880]; WASH3P (IntAct) [PMID 14681455, 18159949, 23721880]; WASH4P (IntAct) [PMID 14681455, 18159949, 23721880]; WASH6P (IntAct) [PMID 14681455, 18159949, 23721880]; WASHC1 (IntAct/CORUM) [PMID 14681455, 18159949, 20498093, 23721880, 25355947]; WASHC3 (IntAct/CORUM) [PMID 14681455, 18159949, 20498093, 23721880]; WASHC4 (IntAct/CORUM) [PMID 14681455, 18159949, 20498093, 23721880]; WASHC5 (IntAct/CORUM) [PMID 14681455, 18159949, 20498093, 23721880].